regulation of retinal ganglion cell axon guidance
Macaca mulatta, Gene Ontology annotations

Any process that modulates the frequency, rate, or extent of retinal ganglion cell axon guidance, the process in which the migration of an axon growth cone of a retinal ganglion cell (RGC) is directed to its target in the brain in response to a combination of attractive and repulsive cues.

Identifier: GO:0090259
Parent terms: is a regulation of axon guidance
Regulates: regulates retinal ganglion cell axon guidance
Child terms with annotated genes: negative regulation of retinal ganglion cell axon guidance (1); positive regulation of retinal ganglion cell axon guidance (1)
Aspect: biological process
Evidence codes: IEA electronic annotation

Genes annotated directly (1):
- POU4F2 (POU class 4 homeobox 2): involved in, IEA

Further genes annotated to more specific terms (2):
- ATOH7 (atonal bHLH transcription factor 7)
- SLIT2 (slit guidance ligand 2)
